Organism: Homo sapiens
Source: Probes & Drugs

Targets (4):
- LTA4H (leukotriene A4 hydrolase): biochemical pActivity 7.58
- NPC1 (NPC intracellular cholesterol transporter 1): biochemical pActivity 5.45
- RAB9A (RAB9A, member RAS oncogene family): biochemical pActivity 5.5
- SCN4A (sodium voltage-gated channel alpha subunit 4): cellular pActivity 6.62

Compound: PD180941
